Organism: Homo sapiens
Source: Enrichr library Jensen TISSUES (part 1 of 2)
Set type: genes or proteins expressed in a tissue or cell type
Resource: http://tissues.jensenlab.org/

Genes (5982):
CCDC51, RAB23, RPL35, ILKAP, TTC19, UGP2, EAPP, ABLIM1, SLC44A3, HNRNPU, SLC39A11, PSMB8, PATL1, TEDC1, NHP2, ARAP1, ANKRD16, SNX6, GRB7, SMS, MREG, DGKE, RUVBL2, GALNT7, MYL6,
GUCD1, RAD54B, UPF3B, POLR2L, KCTD1, ZNF148, FBXW2, NOL8, ATG9A, CD37, IPO13, GEMIN6, MUTYH, CCDC71, KCTD7, CTNNBL1, ZBTB44, PSMA3, CDKN1A, PPIG, LDHA, PPEF1, TIMM22, LGALS3, MANBA,
MCAT, TFB2M, MLST8, DPP9, ARPC3, UQCC1, ARF3, ITGA9, PAN2, DCTN1, RANGRF, LIMS4, ATF4, KDM4B, S100A5, PMS2, PIP4K2C, GAPVD1, CHKA, RAP1A, INO80, RCAN1, PRMT2IP, KLHDC2, TEPSIN,
PELO, CTSS, SDHD, CCDC186, UMPS, TSPYL2, AAR2, ASIC4, TIGD5, PPHLN1, NUP98, ZSWIM5, SLC25A47, LDLR, LRRFIP1, MORF4L2, UGCG, DYDC2, NUDT8, BARD1, TAF6, SPG7, IKBKB, DSCR4, HEMGN,
CYB561A3, ANAPC2, CRELD2, KPNA6, MRPL34, IRX3, MED10, PSMD13, DNAJC10, KAT8, TBC1D10A, FGFR1OP2, RPS3A, EFCAB14, G6PD, TMC8, TUT1, EMC7, TFAM, FAT1, GNA14, FLNA, CAMTA1, ARGLU1, TMEM63B,
PRKCH, SDAD1, CEP170, JOSD1, DSCR8, PSMD8, PTPN1, CD6, MSH2, INPP5D, AS3MT, DYNC2I2, PPP6R3, DENR, DAP3, EXTL2, PAM16, DPAGT1, SLC39A4, SQLE, VAMP7, PIGP, MRPL20, MROH7, TBC1D2,
RBCK1, EPM2AIP1, NBN, EIF3E, HEATR1, CNPY2, MLX, RELB, RBM7, TMC6, MEAF6, ACAT2, PIEZO2, TMUB1, NCF4, NBEA, ATP1A1-AS1, EIF5A, HLA-DOB, RERE, TANK, CSF2RB, MRPL53, GPX4, MRPL33,
GHITM, NPM1, UROD, UHMK1, NUMB, YIPF6, NDUFS4, OSBPL8, CHD1, LARS2, ATF2, ALG5, HACD2, C8orf33, RSRC2, NUBPL, DRC2, ARPIN, ERGIC3, ELOF1, LYPLA2, HOXC13, GAB3, ADH5, SLC39A6,
SAMD11, MSH6, PSMC3, RRAGA, HNRNPUL2, CEBPG, UQCRC2, METTL26, CCZ1B, MVD, BORCS6, SPNS2, SH3RF2, SFXN3, USP14, BAG2, ITGB2, MYL6B, PTDSS1, PRKCB, VCL, ANKRA2, PLAAT4, POLR3K, BNIP3L,
PPT1, GALNTL6, RBM47, GEMIN4, GMDS, SCRN1, GPN3, LIX1L, LRRC59, DCLRE1C, DCTD, REEP4, PCNP, HDAC2, PPIB, CARS1, POLR2F, PBK, ESYT1, SYPL1, ENTPD4, RXYLT1, CYC1, WASF2, PHKB,
ACTR2, KHDRBS1, PGAP2, TARDBP, UBQLN2, CD44, CCNC, ALAS1, DUS2, MTPAP, CSTPP1, NPPA, ALKBH1, CASC3, SMTNL2, TUBB, MED21, WDR73, FBH1, PRAM1, SF3B3, ATR, CCDC25, AKAP13, NDUFB3,
XRN2, LHX8, NIPSNAP2, HEATR5A, ZNF687, PLEKHF2, KIF21B, ARHGAP35, UBA1, ARFGAP1, GKAP1, TMX3, COPS7A, DEXI, B3GNT1, KIF23, NOMO1, REM1, ZNF230, RAB33A, POLD1, RNASEH1, OTUB1, FKBP5, PEX16,
PSMD1, POLR2J, SUCLG1, SNRPF, KM-PA-2, GRPEL2, CERKL, RFX5, ZNF721, FAM91A1, CD33, DSEL, PDZD9, RBM12, TIGD7, SARNP, ARMC1, PHLPP1, ATP11B, ALDH18A1, SNAP23, NDUFA1, CNOT2, TMEM70, ZMYM6,
CEP63, COMMD4, PAPOLA, DPP8, LAP3, CSNK2A1, CLIP1, IGSF5, MOGAT3, LEO1, SNRPC, MGAT4B, NFU1, SLC66A2, NAAA, DDX11, CSK, ARFIP2, ITM2C, NPEPPS, NCALD, SLC25A17, BLMH, MED23, TNPO2,
NR3C1, USP22, SS18L2, NDUFV2, MCM3AP, PSMA4, C14orf119, NDUFA2, GPR65, CEP57, ZFAND1, COTL1, EXOSC2, CSDE1, DLST, MTERF3, WDR45, VDAC3, RICTOR, IRAK4, BCAT2, IL27RA, MCM2, ADH4, DNM1L,
MAPKAPK5, FLII, PDAP1, NSMCE1, PAK1IP1, DDR1, BCAS3, CDK4, RUSF1, SLC7A11, H3BLX2, SBF1, THAP11, LUC7L3, SLC30A8, MAP3K4, MRPL11, ADNP, NAE1, YWHAQ, RPF1, LYSMD2, FH, WDFY1, BMI1,
PLK4, ABCB7, ACTA2, GRN, C1orf115, TMEM196, PLCG2, POP4, HPS6, ZDHHC5, NBAS, RAC2, CLASP1, SCOC, TSPYL4, SEC61A1, ARF1, FAHD2B, ATP5MG, TMEM258, NLRP1, MRPS27, PPP4R3B, ACAA2, NUP43,
INPPL1, RPS18, LRRIQ3, DUSP2, NUTF2, CEP44, DFFA, NICN1, P2RX4, SECISBP2, NFATC2IP, RFC5, ZNF704, MROH2B, TASOR, H1-8, GABRR2, SSB, KLC1, TPP1, TOB1, UNC45A, ZNF680, MRPS28, CCDC59,
B4GALT1, GPI, ARMH3, AFTPH, SIVA1, TSNAX, ARHGEF2, EIF3F, PAX5, SPDL1, HELQ, EPS8, FMN1, DVL1, DHX16, GRPEL1, STK26, GGPS1, YIPF1, TMEM128, SUPT4H1, TMX2, GMNN, LSAMP, PIP4K2A,
RIGI, RRBP1, ARHGEF10L, KCNN4, RNF11, YBX1, SMG5, ACOT8, RING1, SLC52A2, RALGAPB, ZC3H7A, TSN, CNPY4, FBXW9, KDM3A, KLK1, HDAC7, ATP8A1, CREB3, BBX, CREB1, COX5A, AKNA, SELENOK,
CMAS, CAPRIN1, CHAC2, ITGAE, PJVK, MBD1, SPTLC3, SNAPC5, ZNF562, TRIM7, BCAT1, ARID3A, LYL1, DDAH1, SLC26A7, AGL, SEC16B, HAX1, PIK3R1, C3orf18, PMPCB, HDDC2, ZNF655, LSM4, EPS15,
PRDX2, YLPM1, HSPA1A, EHBP1, RPL10, BRCA1, NOSIP, R3HDM2, PPP2CB, RIOK3, CSTF3, SC5D, REV3L, AVIL, ZFC3H1, EP300, ADAMTS15, MAPKAP1, ATAD1, BRWD3, AKAP8, OVOL3, CKLF, ATP6AP2, RIPOR3,
GLO1, MED28, SUN1, ZHX2, NSDHL, HSPA13, LIPJ, ZNF594, KPNB1, CYP2A13, NFKBIE, TMEM222, ST14, BFAR, MRPS15, MAD2L1, SRSF7, DUSP10, RCHY1, NOP2, PHF1, ISOC1, NUBP1, AP3M1, ASAH1,
NOL11, ARTN, IMMP2L, CKS1B, SCP2, MVK, MBL2, EIF3D, TBX21, BBLN, HSD17B12, MRPS14, GMPS, PBRM1, MEPCE, RPS20, PPP1CB, CD55, TMEM176A, RELA, COPS4, ABCC4, CALR, ETFRF1, USP3,
ATMIN, UBE2Q1, ACTL8, FBXL5, PDCD6IP, WDR59, CDHR3, ATP8B4, CTR9, NOP16, BOK, PYCARD, ATP13A4, NOL4, NDUFA10, GTF2E2, PMAIP1, TAF5, PPP1CC, DMKN, B4GALT6, TARS3, IL17RE, MCUB, SLIRP,
TMEM163, MORF4L1, MRPL52, XPO7, VGLL4, FAIM, MRPL14, CRCP, ATOSB, CDK18, 61E3, LY96, RSRP1, ACAT1, FAM120A, MAGEH1, COMP, OS9, PGM1, POLL, EFHD2, POLA2, SLF1, HTT, MBNL1,
RGS22, PUM1, MTCP1, WWC1, PAG1, NDUFB10, LSM7, KDM4A, DBF4, EXOSC5, FTO, PHF5A, TMEM131, DEF6, GNPTAB, NBR1, KANSL2, CCAR1, TMX1, SERHL2, BAMBI, UPF1, PGAM1, SRR, CTC1,
TATDN2, COA4, TECRL, NINL, ZDHHC16, SUB1, SEPHS2, LRP10, RPN2, RPS19, SLC38A1, LEPROTL1, GRINA, RGS14, IDS, TINF2, ZNF292, RPL22, KIFBP, ST3GAL5, SSR4, MYD88, PRMT1, HECTD3, PRKCI,
TMEM208, ANXA11, IVNS1ABP, ADAMTSL3, APEX2, NAGLU, SPTSSA, CCNB2, PRRX2, FRMD8, SINHCAF, LSM10, COL16A1, PARP4, EIF2D, GID8, VPS52, RFT1, EXOC3, PHF10, WDR43, MRPL47, HMG20A, POU2F2, NXPE1,
PNP, SLC7A5, ANKRD11, MAPK14, ACSM3, TLK2, FGD1, SLC25A12, FNBP1, MPC2, B4GALT5, PSME1, BHLHE40, CENPU, ATP5MC3, LMAN2, C11orf58, PMS1, AGAP3, PALB2, PFN1, BABAM1, RNPEPL1, LYRM4, NEDD1,
ATIC, PLD1, SIRT2, EBNA1BP2, RESF1, MRPS26, REEP5, PCNT, RIMS1, UBTF, UBXN7, PELI1, MSH5, CNGB3, SBF2, CLNS1A, PHPT1, ACYP2, EML6, MYH7B, RIBC1, CDCA7L, RPS26, KIF14, KIF4A,
PDLIM5, SACK1B, HDAC9, ACSL5, WNT3A, MACF1, ADAR, SNHG32, RPS21, THOC3, HYOU1, BRD3, HSPA12B, TMEM147, FRA10AC1, DESI1, ZNHIT1, PYGO1, REX1BD, MKRN1, GCFC2, CISD1, ERN2, PIK3C3, ARL3,
ECPAS, MRFAP1, ZNF318, PRMT9, EPB41L5, BCKDHA, FDX1, IFNK, PARP9, ASS1, FASTKD1, AIP, CDCA4, CENPV, SETDB1, SS18, EIF1B, DSE, PFDN2, DDX39A, CIMIP2C, PRDM4, HPDL, SLC18A2, TRAF3IP2,
B3GLCT, AGFG1, NOPCHAP1, CTSD, SNRNP48, F8A2, BTBD1, LIN54, PRKCD, RABEPK, PLEKHG6, TMEM109, HROB, ACSL1, IER3IP1, RFX1, RHOA, TRIM37, MYCBPAP, EMP3, CES2, TYMS, PLEC, HNRNPH1, NLRX1,
ATP6V0D1, HLA-DPA1, TMEM53, KIF18A, ZNF331, ERO1A, COL27A1, ZNF706, EFCAB11, DPY19L1, TUT4, RRP7A, RBM5, GRSF1, CLK3, CCDC28B, SERF1B, EIF2AK3, CNTRL, ARPC5, NUDT1, NDUFS1, MARS1, VIM, TUBGCP4,
ACBD3, DOCK10, PCGF3, MFF, CETN2, NUP133, RNF103, CYB5R3, ZBED1, RSBN1, POLR3E, CCDC73, RANBP2, BCHE, RBM26, COPZ1, MRPS18A, CRYL1, SELL, UBA52, NSMF, PYGO2, CLNK, ADPGK, LRPAP1,
NRBP2, NAA15, LTN1, CLTRN, TTC31, MRPL17, LTBR, NDC1, SEC61G, UBL3, FADS2, TRIM13, RBM10, ZNF786, PTGES3, HSPD1, ABCB10, MAP4, GSK3B, MYG1, COX6C, C2orf42, SGCE, NEFH, SDHAF3,
BMAL1, TARS1, RPS6KA3, EIF2S1, FNIP1, OAS1, ATXN1, MRE11, ARID5A, TMEM11, COMMD8, PFDN6, KIF3B, CIZ1, KIF27, NRGN, RAB29, RRP1B, ORC3, NMT1, GGA2, DHRS1, TET2, CCNB1IP1, RNASE6,
ARCN1, UCMA, CD46, DAD1, GCA, C11ORF48, AP3D1, STX19, ABHD3, SLC35A4, LMNB2, ZNF263, PGRMC2, MSL3, GIMAP6, SERINC1, RCN2, SNF8, GSTP1, DHFR, TMEM140, TNK2, CALM3, CDK5, LAPTM5,
OR10G7, ALOX5AP, STEAP1, GALNTL5, EPHB4, S100A10, PSME2, SPOP, TWNK, VAMP3, CBX7, ARL14EP, DUSP14, WDR83, PAFAH1B3, SMU1, PIP4P1, TPI1, C12orf57, CFAP45, ARRDC1-AS1, TMEM205, SAFB, NOLC1, SMC3,
TBXT, VGF, TNFRSF1B, CENPH, SAR1A, TMEM131L, CANX, OFD1, TCF12, ADPRS, GIT1, PPP1R7, RPA1, SLC25A33, LYPLA1, MRPL23, ARID4B, TBPL1, ATG101, CYP2A7, NT5C, UNC13A, MAP2K5, C5orf22, METTL13,
DDX54, FKBP4, SERGEF, CCT5, SAR1B, EIPR1, ATF1, LARP4, ANXA4, RBM28, DRAP1, MTARC1, PIN4, MT4, ARHGDIB, MAT2A, RBM42, PRADC1, RANBP3, NUP210L, CS, NDST2, KRT10, CDYL, ADAMTS18,
GRB2, HK2, PAF1, COMT, CCDC28A, WDR45B, PDLIM2, DONSON, SYNCRIP, AMPD3, DNMT1, RWDD1, RTF1, RBM6, SLC25A44, USP47, PHF20, CNOT1, AGA, MFN1, IGF2BP3, RNF125, MTMR14, ARID1A, ADD1,
PIP4K2B, CDK10, SUDS3, SYNGR3, AGT, NCKIPSD, LMBR1L, IFT80, MX2, NCK2, ADA, TCEANC2, CHD1L, ATRNL1, HNF1B, C1orf52, NDEL1, STAG3, SLC38A11, PHLDB2, DHX29, AGXT2, CHLSN, VPS36, FNBP1L,
GUCY1B1, SEC23IP, FSTL5, ZNF511, TCTN3, PAPSS1, ANKRD49, APP, LOC81691, MKI67, INPP4A, FAT4, GATAD2A, NUP210, PKN1, PUS7, PEF1, GDI2, LEPROT, MED17, MYBL2, MCCD1, DDX53, SRP72, SAMM50,
NSL1, CCT7, NDUFS8, HSPB1, USP7, PHF3, DYDC1, SEC24C, SMNDC1, DHRS3, RTBDN, CIAO1, CRK, MTX1, FKBP11, CTNNA1, COPG1, CHD4, OMA1, BTN2A2, LRP8, SLC16A1, PCBP2, SNRPA, CIAO2A,
CBX2, IRF7, TXNDC11, IFI6, AP2B1, SPTBN1, ZEB1, MICAL1, DNPEP, CCDC22, RPS6KA1, GLI3, NDUFC2, ERG28, PPP1R16B, MDH2, MRPL18, SKP1, CHST15, DUSP26, MSMO1, MFGE8, SOX15, ELOVL1, CDK8,
MRPL1, PLPPR2, CHMP3, WIZ, BTG1, ZUP1, TRAF5, DUT, SERPINB12, MUC19, SEC14L1, MED24, ERH, PI4K2B, ACTR5, STEAP3, PLPBP, SHCBP1, TNFRSF10B, UBE2S, PNPO, HEXA, WARS1, ROCK1, YY1,
TMEM41B, LRRK2, LANCL2, BRIX1, GALNT18, KCNH3, XPOT, SEC24A, LOC101060037, YIPF2, SELPLG, USO1, GHR, POLR2K, DCK, TUBG1, ACIN1, FOXO3, EHMT2, FKBP15, ZBTB35, KIAA1143, MOAP1, DYNC2LI1, MIEN1,
NDUFA9, RYBP, CDK2AP2, R3HDM1, GOLM2, VPS28, AKIRIN1, ATXN10, FAM81B, JUP, IL4I1, KAT2A, SLC3A2, ADGRE5, SCN1B, SANBR, SKIC3, GGH, TNFRSF12A, H4C3, ALS2CL, ETV7, NSA2, FAAP100, SREK1,
TMEM97, STAMBP, EAF2, SNX32, PGAP6, CDAN1, PTAFR, ORC2, RAB13, ZNRD2, GCDH, RPS24, RPS23, SDHAF1, CAPN1, PPM1B, MRPS31, SFSWAP, MAPK6, CERT1, YWHAB, OIP5, H2AC21, MYRF, TMEM203,
NARS1, APOOL, ARID3B, U2SURP, MTF2, RNF145, ISY1, SH2D3A, PROSER2, OGT, RBL2, SLC9A6, PPM1D, GPHN, TMED6, HIKESHI, DNAJB6, ZNF28, MBD2, RPS27A, UQCRH, ABRACL, ERMP1, YTHDF2, ESF1,
SEPTIN8, HEATR5B, TNFAIP3, NREP, WDR3, CD83, THOP1, CCDC110, TOMM34, BRD4, ELOB, CLASRP, BCL2A1, SRSF3, STX8, IP6K1, RAB8B, USP1, ZBED5, RABGAP1L, RPL6, KLF13, SAMSN1, UBE2V2, CCR10,
NFAM1, ASCC1, ATP6V1F, RNF167, ATF5, STRAP, PIP5K1A, PTP4A2, UBL7, NUP85, UNC119B, CD151, WIPI2, XRCC1, ZBTB32, ASIC2, EIF4EBP2, WARS2, C6orf120, CENPE, RBBP7, GNPDA1, COPA, SMARCA4, AP3B1,
IQGAP3, OGDH, SNUPN, SUN2, MACC1, PSMD12, PGK1, RAD51AP1, RPL28, CDK1, TMIE, CMTM3, RHNO1, ZMAT2, SDCBP, CTSC, NDUFAF5, SLC20A1, CAPZB, IFI27L1, ARV1, NDUFA5, SNORC, PTPRA, CLSTN1,
HAUS4, MAPKAPK2, DDX46, SRP14, ALG8, SUMO3, TATDN1, COPS7B, PDXDC1, GSTZ1, RNF34, TCEAL3, ZSCAN29, STAB2, SPAG9, OLA1, CYB5R4, NIBAN1, SNRPB2, ZC3H11A, TBK1, LRPPRC, RHEB, PRKAR1A, GNG4,
MAN2B2, ERBIN, DENND4C, TCF20, NUP93, GAB4, SMARCE1, WNT10B, GLDN, MYO5A, ADIPOR2, BID, GTF3C3, FAM89B, FXR2, TAF7, TMEM106C, RSL1D1, ECHS1, UBE2D2, NDUFB2, ZC3H13, SERPINB6, GSS, PPWD1,
DDB1, CMSS1, LMTK1, GPATCH8, DMXL1, CEP350, NAA40, BAZ1B, STK3, SH3BGRL3, PGAM4, MYO10, MRPL28, DNAJC6, MOB3B, BUD13, RCSD1, ZBTB38, TBC1D14, TMEM126A, CDC27, NDUFAB1, KIF18B, RCBTB1, PPP2R5E,
FBXW4, PPP2R3A, TENT4A, UBQLN1, QARS, MPST, TXNDC15, MICU1, RRM1, PSPH, NOTCH2NLA, KIFAP3, GINS3, KLF16, SDHAF4, CDC7, POLR2G, JUNB, ADGRE1, IGFLR1, NEU1, FTSJ3, TIMM13, IPO9, DAPK1,
PTRH2, CDCA3, CDV3, SRSF5, WBP1L, MGST1, HNRNPA3, NIT2, BLOC1S1, PAXBP1, USP11, EEIG1, ARL6IP1, RNF139, CCDC50, AKR7A2, COPS2, TBC1D10C, CXXC1, DAZAP1, STXBP2, PREPL, ZFAND3, NAP1L1, MAFG,
COQ10B, FYB1, RIOX2, SNRPG, BPHL, AKAP1, CD47, HMBOX1, TMEM150A, DDX50, CSF1R, H3-3A, ADCY7, MTG1, POM121C, STX17, DTL, VRK1, PARP10, SEPTIN9, FYN, MTPN, PPP1R18, MIS12, ARIH1,
NOL6, PLTP, NT5C2, RPUSD3, TTN, CDC40, ERF, CYP51A1, ATXN2L, HDAC8, IDH2, TAF9, EHD4, TFB1M, MRPL37, COX4I1, TGIF2, LSM6, GTF2H1, SMC4, RAB35, DDX27, RTKN, GLS, ZNF302,
ZNF91, SERF1A, FOXH1, NGDN, UBL5, CCDC169-SOHLH2, PSTK, GH2, TOR1AIP2, DHX9, IGF2R, VPS39, NOC3L, SNX25, ASCL1, ZMYM3, PHACTR1, RRP9, UBE2I, CHSY1, DMGDH, CENPBD1P, RPS5, ARHGAP21, SIAH2,
SHISAL2B, ADA2, KCMF1, MYLIP, PUS1, PAFAH1B1, ISCU, P4HA1, EIF5B, MYL1, EEF1E1, TOMM20, MTOR, XPNPEP3, XRCC6, CARHSP1, WRAP73, ANKHD1, ASXL2, ST6GALNAC4, POLR2H, IPO4, WWP1, RRM2, PNO1,
CNPPD1, GATAD1, LSM1, DLGAP5, PARP3, MSL1, SF3B5, TPD52L1, ATP5MF, CD79B, WBP2, CDKN3, TRAF3IP3, PNPLA6, REC114, UTP14A, HIF1A, RNF126, OXSR1, GM2A, TAOK3, JAGN1, PDIA3, TET3, NCAPD3,
MCM3, PNN, SRPK2, ALDH6A1, ATP5MJ, HLA-DQA1, MMS19, COPS8, HTATIP2, RGS19, FBXW8, MOB4, WDR74, PSMC4, SNAPIN, NADK2, AFG2A, NADK, SACK1D, HOXC11, MANF, TRIM44, TSC22D4, TXNRD1, PDCD10,
DNAJB9, C16orf78, TMEM165, RNMT, ANKRD42, RCOR1, UTP14C, PXMP2, PAAF1, DNAJC9, IRAK1BP1, MAP2K1, DCLRE1A, EVI2B, NUCB2, SEC61B, RBFOX2, GTF2E1, ZNF624, MAD2L1BP, PLPP3, ENOSF1, CCM2, RSPH10B, GAS2,
MAP3K5, MAN2A2, TBL3, GET4, THAP12, FMNL2, GALT, SHQ1, KRTAP3-2, H2AC25, TNFRSF14, SPNS1, DGUOK, CCS, CCNY, EBPL, PDIA6, ZNF326, GOT2, CD99, DLD, ZPR1, PTPRK, FYRD1, ZNF581,
TRMT10C, PPIL3, VTA1, RSPH10B2, BICD2, SLC25A1, UBE2K, WAPL, MAPK12, MIB1, CRAT, KHDC4, ETHE1, BORA, SLC35B2, FKBP1A, TMEM123, POLR2D, ADCK2, XPO5, ZFAND5, TUBA1A, LSM3, PSD4, PTRHD1,
COMTD1, SH3BGRL, OGFOD2, GUK1, BCL2L1, BRD2, RSRC1, PIGK, UBA2, YTHDC2, TACC3, PRUNE1, NSF, RPRD2, SLC30A9, RNF31, PPIF, BIN1, ETNK1, RTN4, PYCR1, LAMP1, SP3, SYT14, PSMA2,
CLK1, LETMD1, IL2RG, JPT1, NDUFA12, GATD3, TRAPPC3, PDCL3, FAM149B1, SCNN1A, HADH, COPE, DNAJB14, FGR, UTP3, MTMR2, TMEM183A, EIF4A3, SPATA16, UTP18, TRIT1, ZNF451, CD80, CFAP410, UBA3,
AC026703, ZDHHC18, ENOPH1, TOX4, PARP2, LARS1, CAND1, ZNF317, SCAF8, LARP7, HAGH, NDST1, TMED2, CGAS, HIPK1, GABARAPL3, RSPH1, PDHX, TAMALIN, RNF10, NOAZFP, CDK17, KMT2E, ZFP64, HMGCS1,
CD79A, PLOD2, HEXIM1, COG2, POU6F2, SGPP1, GGNBP2, GIGYF2, PPM1G, CD320, BLOC1S6, PNPT1, SULT1C3, ENTR1, EDC4, NCLN, CMTM6, YY1AP1, RPLP2, SLC37A3, DTD2, CDS2, PABPN1, SPATA31G1, SNAPC1,
FHL2, ITPR1, FUZ, EIF2S3B, ZCCHC10, STT3A, TIPE3, NAXD, EVL, GRAMD2B, ASNSD1, CHCHD3, SMAD2, VPS26A, PLEKHO2, PRDX5, SNN, MAPRE3, RPL23, GTPBP1, PRPS1, CENPC, SP140, DUSP11, NCBP1,
PDS5A, FBXO5, GALNT2, DDB2, VIL1, ZFYVE16, RCOR2, TIGAR, PILRA, YWHAE, NNAT, HS6ST2, PIP, MAP1S, NME1-NME2, SPATA18, NUP54, BUB3, ZCCHC17, LAMB4, TAF15, SH3GLB1, IPCEF1, FMNL1, DPYSL2,
THY1, RCL1, SYNPO, CYRIB, UBE2M, PYM1, IRF2BPL, GOSR1, AKR1B1, BAZ2A, IRF2BP1, ARRDC1, PPP3CB, LMNB1, GRHPR, CCT3, MPPED1, FOXJ3, AGPAT3, TFDP1, ITGB7, BBS1, KGD4, LIAS, ADSS2,
ERGIC2, SPATS2, CUL4A, CEACAM19, FAM20B, SNX22, PIK3C2B, ADAMTS19, SAA1, EIF5, NOTCH4, YEATS4, ZNF574, DPF2, USP34, LRP1, DHFR2, ACLY, NCOR1, RBM23, RPL27, ODC1, YBX3, HARS2, PLAA,
UBR5, CALM2, ZNF217, LARP1, RPL18, GEMIN5, LSS, CUL1, CCDC9, UBAP1, ZCCHC7, UBE2H, BDH1, DEUP1, PYCR2, PI4KA, SLC50A1, METTL5, NYAP2, UBE4B, FAM193A, CLEC18C, RAD17, NEDD9, YTHDF1,
DDX24, IL16, PGBD2, RANBP9, ANKRD46, AZGP1, ARHGAP10, CUL5, PRPF4, FBXO41, DUS1L, TPGS2, FCMR, MIIP, STK40, STK38L, ZC3H15, BTG2, IK, GABPB2, ATP5MC2, RAD51, DDX47, NSRP1, RPL30,
C9orf85, PDLIM1, SMARCAL1, MYO7B, SPEN, MCM5, SEC16A, TSG101, CLEC4F, FBXW7, ZNF300, UCHL1, COCH, MND1, POGZ, PLOD1, LCP2, HEXB, DHTKD1, ZNF267, AP3M2, ACTL6A, UBE2Z, CPNE1, HPS5,
ADAMTSL4, NBEAL2, RFC3, RAD52, TPP2, FAF2, FLYWCH2, TRAFD1, ADAM10, IER5, LY75-CD302, SF3A3, SQOR, CCDC157, OR5T3, PHB1, TAP1, ZC3H6, USP12, CLIC4, ICE1, PPP3CC, MDFIC, DNASE1, ZNF181,
SDHB, DMAC2L, BBC3, CKS2, SZRD1, PSMB7, DDX23, LITAF, CFAP58, CRLF3, ARL1, NCAPD2, BIRC6, STAM, RPL37, NUP205, SOCS3, DMWD, MIPOL1, ATG2A, FASTKD3, DDX21, UIMC1, AK5, TRIM6,
UTP6, F8A1, DRC4, TCEA1, TBCB, FSCB, TRAT1, CPSF2, HM13, DDX49, RCC1, C9orf78, AK7, RP9, RAB5A, SCRT2, SPATA20, FGD3, LIG1, NDFIP1, CENPL, EEF1D, JCAD, COX17, SRF,
DNA2, PPP4R1, TARS2, IFI30, UCKL1, MPHOSPH8, CCNH, ZNF593, MTRR, ANXA7, PELP1, FASN, DHRSX, TMCO1, GON7, TMPRSS15, RWDD3, HBS1L, PSME3, RNF138, BZW1, ARL6IP4, RASA4B, TOMM7, EIF2B2,
USP5, EIF3CL, UBE2D3, CRBN, ALDH1L1, MISO1, LYSMD4, MIF, MTSS2, WDR83OS, TRIM33, LBR, CD69, DTNB, TRADD, CSNK1G3, RNF157, DCPH1, UBXN1, ATP10D, SCNM1, RPS8, ANXA5, LAMTOR1, PIR,
MED16, SERTAD1, PRICKLE1, BOD1L1, NCK1, LRRC58, RRP15, CYP2B6, DOCK7, PSMD6, KCNS1, PAQR4, CXCR4, SENP6, NRBF2, PSMD11, BTBD2, SRP9, ING2, ARL5A, TARBP1, BET1, SRSF2, KLHL38, SRSF9,
TMEM184B, STAU1, MYH9, DR1, FAM53C, NUCLEOLIN, TXLNA, SCD, SND1, QSOX1, SPG11, HSPA5, SGSM2, PAK2, GTSE1, DPM3, CHID1, MPG, GADD45A, SEMA4B, DLAT, MITF, PRPF38B, CKAP4, MAD2L2,
ATP8A2, UGGT2, ZNF692, C15orf61, TRA2B, PAXIP1, CDT1, MYO6, RAB3GAP1, HSPE1, PLPP7, SFT2D1, HMOX2, SLC17A8, YS003, SKIC8, NELFE, CLCN7, CSNK2B, TMEM68, HAT1, DDX18, ZWILCH, NAA20, TMA7,
MAPRE2, MAK16, ECE1, TTC14, SRPK1, XRCC5, CLCC1, SQSTM1, PTGES3L-AARSD1, FASTKD2, TRIB3, NAP1L4, ATP5PD, FBN2, ZNF547, RNF7, TRIM8, RALBP1, GMIP, OAZ2, CPN2, TSR3, CIRBP, CSRP1, HADHB,
DICER1, OSBP, FAM32A, CAB39, MMD, GET3, GMFB, SERBP1, CNST, TRIAP1, PCDH12, TAF2, CLUH, ZNF394, RPL27A, TYW5, DCAF4L1, EI24, FAM3C, XAGE2, TMEM43, PSMD4, MFRP, NSFL1C, CUTA,
CSGALNACT2, ERAP2, EBI3, SMARCC1, RPS14, PDCD11, CCNDBP1, STOX1, TMBIM6, EXOSC7, MESD, H2BC12, VAMP1, SDHC, TMEM248, SEMA3G, PACS1, CERS6, ALCAM, BEND5, DPM1, MTRF1, RBM3, SLC7A1, ACAP2,
FIBP, GMPPB, SPC25, TUBA4A, ARSG, PHKG2, DHCR7, GRAMD2A, ADK, ZNF512B, ISG15, TMEM134, MUC13, ORC4, ALKBH5, ZNF277, ACTN1, HNRNPF, SLC75A1, RCBTB2, CREBBP, CARMIL2, PRCP, SLC35F2, ACAP1,
H2AZ1, GBE1, SHMT2, BROX, ATPAF1, STAT1, POLE3, MAP3K11, SLC8B1, GTF2F1, SLC25A5, SNU13, CENPM, NAT10, ACSS1, ILF3, HYLS1, POLE2, COPS9, SLC25A36, CCNE1, RPAIN, IRGQ, SMAP2, ASNS,
PCLAF, TDP2, SAT1, MRPL24, ME2, DCAF7, MRPL19, IL17RA, HIP1R, IFNAR2, WASF1, NCOA4, ST3GAL2, FBRS, SETD2, UFD1, RMDN1, NKAIN4, DIRC1, IQSEC1, APOBEC3F, SLF2, MMP24, TNIK, MTDH,
S100PBP, C6ORF50, TSR1, YIPF3, UQCRFS1, KIAA0319L, SLC25A18, NUTM2F, FUT8, RPL14, SARAF, SLC10A7, PPP1R8, ZMPSTE24, MCCC1, NCF2, SIRT3, SEC24B, HDGFL1, RBM38, HMGN1, R3HCC1, MICU2, POP7, SHC1,
NDUFB6, MRPL41, COX11, SEC11C, NUP107, GCLM, PRSS54, SRRM1, NFE2L1, PMM1, TOMM70, ASCC3, NFKBIA, DUSP12, ATOH8, PRNP, SYVN1, KYAT3, CNIH4, MTUS1, CRTAC1, PHC1, KRTAP17-1, PDSS1, FBXL3,
ASMTL, DESI2, TLCD3B, RIPOR1, CEPT1, MBTPS1, CD70, HSPH1, DDIT4, SWAP70, SLCO6A1, CCT6A, CSNK2A2, LAPTM4A, PSMA6, WDR77, TOP1, NUDT12, HMGCR, ADD3, DAG1, PDE6D, TTC17, PSMG3, LRCH4,
MPHOSPH6, TSLIG2, DDX10, PPP4R3A, EIF4A1, CHD8, PIWIL4, DST, UBN1, HRNR, ATG5, ACKR3, PKHD1L1, TIMM23B, EAF1, RASEF, MTARC2, PIMREG, GLRX, CPSF7, IRF1, PFDN5, ZMYND11, LETM1, MTCH2,
RAB22A, CDH12, PLEKHB2, GYPC, SEMA4D, PRKACB, BAHD1, MYO9B, THUMPD2, TRAPPC14, RXRB, SHISA5, TPX2, AZIN1, NBEAL1, HIPK2, PSAT1, HBE1, NUCB1, NDUFB5, TMF1, CAGE1, TJP2, PSEN1, UBR2,
DTX4, PBX3, ATP2C1, TMEM115, ZFAND6, GIMAP7, RNF5, RPL36, ZNF579, FAH, LY86, C1orf87, NSD2, OTUD4, PCID2, COMMD3, MAGEA10, RNASEK-C17orf49, SLC2A3, DENND4B, SLC37A1, AQR, ZNF143, DHRS7, ARIH2,
RPS6KB2, ABCE1, TIMM10, VPS72, PPP2R5A, CEP104, ZNF768, RARS1, CHUK, ZNF521, SMARCAD1, NPRL3, UAP1, FIG4, LAT2, CSE1L, CDK2AP1, EMC3, MKRN2, M6PR, PILRB, SUCO, NDUFB4, CHRNB2, OXTR,
ZNF443, RECQL, RAB11FIP5, FBXL7, PPP2R1A, SF1, PJA2, MLF2, ORAI3, NIPAL1, CAMKK2, TRIOBP, GABBR1, CUTC, AP1S3, SORD, VIPAS39, TPT1, NCBP2, SLC26A9, POC1B, OARD1, EXOSC9, RPRM, NF2,
CBX3, FEZ2, PDGFC, TEX261, ARHGEF4, AQP6, CD22, SLC2A1, ADCY5, GDPD1, TEX19, PIKFYVE, TPMT, HLA-DQA2, ATP5PB, RHBDD3, OCSTAMP, JSRP1, UBL4A, MSRB1, BLVRB, SLC25A51, SLC25A20, LEMD2, CNIH1,
CASP9, LAGE3, DCTN3, SPART, ADRM1, AP5M1, PMM2, RHD, MAP3K7, PURA, ACTR1B, THOC2, MYC, DNPH1, FRYL, NDUFS6, GTPBP8, RASGRP1, PLA1A, GPBP1L1, CDC50A, KYNU, SRRT, SNRPA1, UBE4A,
DDX1, UBIAD1, RPP30, RPS27L, METTL18, AKIP1, FPGS, VBP1, TENT2, EBAG9, CPOX, PLEKHO1, SLC39A1, GYS1, CHL1, GOLGA3, CIC, E2F3, GINS4, MALSU1, ADO, DNMBP, PAM, RPS4X, C5orf24,
PASK, TOX2, CA14, CASD1, RNF113A, ALDOC, LANCL1, ZNHIT3, RPS25, ARL13A, CLP1, DGKZ, RAB3IL1, ATOSA, DENND10, FAM229B, TXNL1, STAT3, DXO, U2AF1, OBI1, ZNF207, ANKRD10, KLK9, CTDSP2,
ARVCF, BATF, VRK2, PSMD3, WRN, KIF20A, RACK1, ZNF282, RETSAT, SLC25A4, SMARCD1, NDUFS5, ARHGAP26, POLR2B, HMGN3, RAB27A, PCMTD2, KIFC3, SACS, EED, KIF2C, EIF4ENIF1, B4DUG6, SPTLC1, LPIN1,
TOP2B, PAQR6, LDB2, DNAAF2, BTF3L4, CUL3, ABI3BP, ZNF7, BCR, FSD1L, AHSA1, ISCA2, ZNF22, LIMS2, SP100, MAN2B1, CCNF, PPRC1, MTMR6, TBCE, CDC16, FOXN3, OCIAD1, PFKFB3, IL21R,
HSPBP1, PCBP1, SLC25A22, CXorf38, NABP2, GMPPA, ECH1, MRPS11, AUP1, CEP19, ETV3, MRPS2, ACADM, ENY2, SPINT2, FTSJ1, ZRANB2, NUP42, EIF3K, EXOSC4, ZNF76, CASP3, SUPV3L1, PIK3CA, SNRNP25,
RANBP1, FRY, GSTM4, SHISA3, SMC5, DUOX2, RPS6KB1, AXIN1, SEPTIN7, RPL41, SLC35E2B, TDRD7, SMARCA2, THG1L, INHBE, UNC80, CIAPIN1, SPAG5, METAP1, ZNF24, DCP2, PTK2B, MORC2, SMDT1, TAOK2,
RBM14, HNRNPR, TMEM50B, TBC1D5, KRTAP4-2, HLA-DPB1, EIF4E, ZNF384, ASF1A, ILRUN, DYNC1LI2, CDC45, MNMIP1, RBM17, RTCB, NUSAP1, DDX17, SERP1, ESAM, GAR1, IFT81, ERCC5, RAP1B, SNX1, MAP7D1,
FEM1C, PITPNB, CCDC12, SLC25A6, UBTD1, SLC9A7, CEBPZ, ABHD14B, TOP2A, LSR, MAP1LC3B, FUNDC1, MAPKAPK3, BCL2L12, ABHD18, APOBEC3B, CAPNS1, SAE1, SEPTIN11, CPSF6, ACTMAP, PRORP, TRAPPC6A, CHI3L1, NUP88,
CYSLTR2, SELENOW, PFDN4, NAT9, PACSIN2, NAALADL2, POT1, GNAQ, IFNGR1, TBL1XR1, DERA, BCL10, INTS10, RALY, SMIM29, CCDC62, PLEKHJ1, POFUT2, RPS15, TMED9, EDIL3, GPX1, RMI1, DYNC1LI1, CETN3,
AFF1, VEGFA, BLTP3B, ABT1, RPL19, NANS, STOML2, COQ9, DTYMK, GINS2, TJP3, TTC27, NAA38, FAM222B, SH2B3, LRRC8D, TOMM40, MTMR4, NGLY1, XPO1, TP53INP2, PSMD5, FDXR, LYRM1, MARF1,
FOXJ2, AMPD2, UBP1, SLC25A39, CLIP2, TMTC1, CYB5B, ILK, ESD, ZNF189, HNRNPH2, RNF207, PPIH, MRPS5, CALM1, LZTR1, DHX15, ITGB3BP, LCMT1, AIFM2, ZMIZ2, ZBTB22, METTL3, DCUN1D1, SPRYD3,
PRR14, WDR91, ARFGEF2, TDRD9, USP39, GSTO1, FOXA3, MRPL12, POLDIP3, SLC39A13, SETD3, KIF5B, PSMC5, GANAB, PCBP4, AGPS, DRAM2, TEX10, TIPIN, IKBKG, NMI, WNK1, DBNL, RAB21, CSNK1D,
SART3, GUCY1A1, SLC24A4, ZNF385A, UBE2L6, MKNK1, SPANXD, YKT6, TRAK1, ECD, ROBO1, CIDEB, APOL1, TBL2, PREX1, GET1, UFC1, FOXO4, TIMP1, AAMP, CTDSPL2, DNAJC7, USP4, ERGIC1, NPR1,
NDUFB8, DNAJC25, RPS17, CHAF1A, KIF15, VPS4B, PFKL, HSD17B11, SAMD10, DNAJC4, MRPL3, NSMCE4A, EWSR1, HELLS, PNRC1, TBC1D17, ACADS, MCM4, UBE3C, SNX19, CDK5RAP1, FUCA1, FGFR1, SLC35E2A, YIF1A,
RO60, PLEK, MYO18B, METTL15, STK17A, CD93, TIMM44, RDH11, WDR46, IMMT, CAPZA2, SLC16A3, ZFP69, CMC2, RALGDS, EML2, PPIE, MED1, GINM1, TAB2, BCL7C, ADCY3, SBNO2, RORA, DOHH,
RGS10, DRG2, ATRAID, TIMM17B, SEMA4C, SUMF2, PSMA1, GCC2, EFR3A, HSPB6, ATP2A2, ABCB5, IL22RA2, PI4KB, YPEL5, SHANK2, MTR, TLN1, DSG2, SYT4, LRSAM1, PBXIP1, OAS2, FASTK, KIF13A

Gene list: B-lymphoblastoid_cell
